Organism: Rattus norvegicus
Source: Rat Genome Database disease ontology annotations
Evidence codes: IAGP association of genotype and phenotype; IDA direct assay; IEA electronic annotation; IEP expression pattern; IMP mutant phenotype; ISO sequence orthology

Genes annotated directly (187):
- Oxtr: ISO PMID:35146961 | sexual dimorphism, ISO PMID:27716573
- Vwf: IEP PMID:22394347
- Fshb: ISO from CTD PMID:8590623
- Grin2b: ISO PMID:14573320; ISO PMID:16911840 | treatment, IEP PMID:32664441
- Drd4 (dopamine receptor D4): susceptibility, ISO PMID:26307243 | treatment, ISO PMID:25640830
- Aif1: IEP PMID:32057593
- Gria2: IEP PMID:12036520; IEP PMID:30481568
- Mapk1: IEP PMID:31262967
- Nrg1: sexual dimorphism, ISO PMID:27353026
- Slc1a2 (solute carrier family 1 member 2): treatment, IEP PMID:32664441
- Camk2n1: ISO PMID:28714806
- Mgll: IEP PMID:32057593
- Mc4r: treatment, IMP PMID:31840601
- Npy2r: IEP PMID:32057593; IMP PMID:21145691; ISO from CTD PMID:18828811 | treatment, IMP PMID:12377370
- Grin2a: IEP PMID:16396741
- Casp8: treatment, IEP PMID:30926569
- Per3: IEP PMID:15009656
- Gria1: IEP PMID:12036520; IEP PMID:21041654; IEP PMID:34280506; 2 more
- Mb: ISO PMID:3766421
- Gabbr1: ISO from CTD PMID:22253714
- Ppara: IEP PMID:32057593
- Htr2a: IEP PMID:20501057; IEP PMID:9347073; IEP PMID:9347075 | treatment, IMP PMID:9631953
- Dbh: ISO PMID:16252068
- Cckar: ISO from CTD PMID:9922984
- Bdnf: IEP PMID:15307153; IEP PMID:30277635; IEP PMID:32135570; 3 more | treatment, IEP PMID:33919862
- Fgf2: IMP PMID:28821667; IMP PMID:31375540
- Nr3c2 (nuclear receptor subfamily 3, group C, member 2): IMP PMID:33007359 | sexual dimorphism, IMP PMID:30171933 | treatment, IMP PMID:29437012
- Pnoc: IMP PMID:11814626 | treatment, IDA PMID:18367152
- Daglb: IEP PMID:32057593
- Mki67: IEP PMID:30277635
- Mir195: onset, IEP PMID:32135570
- Calb1: IEP PMID:30277635
- Cyp27b1: ISO PMID:27795667
- Htr7: ISO PMID:21184583
- Cyp46a1: IEP PMID:30618609
- Mir30a: onset, IEP PMID:32135570
- Tf: ISO from CTD PMID:11000917
- Il10: IEP PMID:22269225
- Dagla: IEP PMID:32057593
- Cyp2e1 (cytochrome P450, family 2, subfamily e, polypeptide 1): IEP PMID:23819932; ISO from CTD PMID:20843640; ISO PMID:29404485
- Avp: IEP PMID:11709626; IEP PMID:21575018
- Tnf: treatment, IEP PMID:29685140; IEP PMID:30926569; IEP PMID:31840601; 1 more
- Abca1: IEP PMID:30618609
- Tlr4: IEP PMID:21276439; IEP PMID:23867237; IEP PMID:30756376; 3 more | onset, ISO PMID:23867237
- Grin1: ISO PMID:14573320
- Crhr1: ISO PMID:11988580; ISO PMID:21810631 | sexual dimorphism, ISO PMID:35645747
- Spn: ISO PMID:30016666
- Chrna5: ISO from CTD PMID:18414406
- Pde4b: ISO from CTD PMID:18438686
- Tas2r138: ISO from CTD PMID:17250611
- Syp: sexual dimorphism, IEP PMID:27894930
- Gabra2: ISO from CTD PMID:22253714 | susceptibility, ISO PMID:15024690
- Apc2: ISO PMID:31239533
- Tlr9: ISO PMID:34415075
- Oprd1: IEP PMID:28511993; IMP PMID:7501658; ISO PMID:24533225
- Slc6a3: ISO from CTD PMID:27219321
- Tacr3: ISO from CTD PMID:18422838
- Kcnn2: IEP PMID:30481568
- Tlr7: ISO PMID:34415075
- Igf2: ISO PMID:30277635
- Dbi: ISO PMID:9526063
- Oxt: disease progression, ISO PMID:28787642
- Hdac2: IMP PMID:23485013
- Tph1: ISO PMID:15654285
- Ghsr: ISO from CTD PMID:23977009
- Fosb (FosB proto-oncogene, AP-1 transcription factor subunit): ISO PMID:27380261; ISO PMID:9835277 | treatment, IEP PMID:22792289
- St6galnac2: IEP PMID:9113274
- Timeless: susceptibility, ISO PMID:20554694
- Mir191: onset, IEP PMID:32135570
- Tgfb1: treatment, IEP PMID:28320086
- Nr3c1: IDA PMID:11961084; IEP PMID:21143252 | sexual dimorphism, ISO PMID:35645747 | treatment, IMP PMID:31756338; IMP PMID:33920737
- Tlr8: ISO PMID:34415075
- Htr3b: susceptibility, ISO PMID:20838391
- Napepld: IEP PMID:32057593
- Htr3a (5-hydroxytryptamine receptor 3A): ISO PMID:22834954
- Ager: IEP PMID:23867237; ISO PMID:23867237 | onset, ISO PMID:23867237 | treatment, IEP PMID:32664441; IEP PMID:33716687
- Snca: ISO from CTD PMID:18055133
- Camk2a: ISO PMID:28714806 | sexual dimorphism, ISO PMID:32937997
- Oprl1: IMP PMID:11814626
- Per1: IEP PMID:15009656
- Rest: ISO PMID:37402853
- Tas2r118: ISO from CTD PMID:16385453
- Rpl18a: IEP PMID:11244494
- Gphn: ISO from CTD PMID:22253714
- Mcm5: IEP PMID:23095216
- Arc: ISO PMID:30016666
- Camk4: IEP PMID:11181917
- Oprk1: IEP PMID:28511993 | severity, ISO PMID:31004399 | susceptibility, ISO PMID:37177778
- Gfap: IEP PMID:32057593
- Gal: IEP PMID:12818715; IEP PMID:17250616; IMP PMID:25241055 | treatment, IMP PMID:29210146
- Rbfox1: sexual dimorphism, ISO PMID:33329073
- Fdps: IEP PMID:30618609
- Cnr2 (cannabinoid receptor 2): IEP PMID:32057593
- Chrm5: IEP PMID:33942300
- Srebf2: IEP PMID:30618609
- Hmgb1: IEP PMID:23867237 | onset, ISO PMID:23867237 | treatment, IEP PMID:32664441
- Npy5r: IEP PMID:32057593
- Crhbp: ISO PMID:18974851; ISO PMID:21039637; ISO PMID:21810631; 3 more | sexual dimorphism, ISO PMID:35645747 | susceptibility, ISO PMID:27845775
- Htr2c: treatment, IDA PMID:24041931
- Spi1: IEP PMID:16272341 | treatment, IDA PMID:21447000
- Bace1: IEP PMID:21345314
- Per2: IEP PMID:15009656
- Ntf3: IEP PMID:15307153; IEP PMID:30277635; ISO PMID:30277635
- Tlr2: IEP PMID:30756376; IEP PMID:36281822; ISO PMID:26208141; 2 more
- Gdnf: IDA PMID:31710958; IEP PMID:28559549; ISO PMID:25623403 | treatment, IDA PMID:22238721
- Crebbp: IEP PMID:29991681
- Tlr5: ISO PMID:34415075
- Gabrb3 (gamma-aminobutyric acid type A receptor subunit beta 3): susceptibility, ISO PMID:9858031
- Casp3: treatment, IEP PMID:30926569
- Ncam1: IEP PMID:30277635 | sexual dimorphism, IEP PMID:27894930 | treatment, IEP PMID:16207289
- Maoa (monoamine oxidase A): susceptibility, ISO PMID:15900229
- Fmr1: IEP PMID:34453331
- Lrp1: IEP PMID:36187787
- Vip: susceptibility, ISO PMID:20554694
- Pomc: IEP PMID:15009656; IEP PMID:18162070; IEP PMID:19912941; 3 more | sexual dimorphism, IEP PMID:19912941
- Actg2: treatment, IEP PMID:28320086
- Il1b: treatment, IEP PMID:29685140; IEP PMID:31840601
- Tlr3: ISO PMID:34415075
- Oprm1: ISO from CTD PMID:12815747; ISO PMID:21039637 | treatment, ISO PMID:32772383
- Mapk14: ISO PMID:31262967
- Htr1a: treatment, IMP PMID:9631953
- Crhr2: sexual dimorphism, ISO PMID:35645747
- Tbx19: ISO from CTD PMID:18438686
- App (amyloid beta precursor protein): IEP PMID:21345314; IEP PMID:36187787
- Mapk3: IEP PMID:31262967
- Dcx: IEP PMID:30277635
- Mapk8: IDA PMID:31262967
- Crh: IEP PMID:16396741; IEP PMID:20060104
- Pdyn: IEP PMID:1589146; IEP PMID:17250616; ISO from CTD PMID:17559549; 1 more | susceptibility, ISO PMID:18923396
- Clock: susceptibility, ISO PMID:20554694
- Ankk1: ISO PMID:32889058 | severity, ISO PMID:21936764
- Adh1c: ISO from CTD PMID:16404797
- Gabrg2: ISO from CTD PMID:22253714
- Drd2 (dopamine receptor D2): IEA from GAD PMID:15118671
- Cat: IEP PMID:21713042; IEP PMID:25541261; IEP PMID:7195942 | treatment, IEP PMID:22596042; IEP PMID:27367870
- Slc6a4: ISO from CTD PMID:15520362 | susceptibility, ISO PMID:20838391
- Sox2: IEP PMID:30277635
- Cast: IEP PMID:28800153
- Fos: IEP PMID:14741756; ISO PMID:11164784 | treatment, IDA PMID:29210146
- Adh5: IMP PMID:8462548
- Ntrk2: IDA PMID:32206827; IEP PMID:8840027; ISO PMID:30016666 | treatment, IEP PMID:33919862
- Lhb: ISO from CTD PMID:8590623
- Gja1: ISO PMID:28714806
- Ercc1: IEP PMID:23095216
- Ggt1: ISO from CTD PMID:12747453
- Mir146a (microRNA 146a): sexual dimorphism, ISO PMID:32937997
- Mir21: sexual dimorphism, ISO PMID:32937997
- Tph2: IEP PMID:27647531; ISO PMID:24491795; ISO PMID:24942188; 2 more
- Il6 (interleukin 6): ISO PMID:26208141 | treatment, IEP PMID:28320086; IEP PMID:29685140; IEP PMID:30926569; 2 more
- Comt: ISO from CTD PMID:10395222; ISO PMID:32889058 | disease progression, ISO PMID:10395222
- Mmp2: IEP PMID:24966898
- Faah: IEP PMID:32057593 | treatment, IMP PMID:29071769
- Casp9: treatment, IEP PMID:30926569
- Creb1: IDA PMID:22269225; IEP PMID:29991681 | sexual dimorphism, IDA PMID:31262967
- Kcnj6: ISO PMID:21307845
- Tacr1 (tachykinin receptor 1): ISO from CTD PMID:19204064
- Grm5: ISO PMID:29317611 | ameliorates, IDA PMID:32767063 | treatment, IEP PMID:32664441
- Gstp1: ISO PMID:31886888
- Mmp9: IEP PMID:24966898
- Traf6: sexual dimorphism, ISO PMID:32937997
- Sod1: IEP PMID:25541261
- Penk: IEP PMID:17250616; IEP PMID:22703995; IMP PMID:25241055
- Npy: IAGP PMID:15749341; ISO PMID:12215082; ISO from CTD PMID:17572454
- Stat3: sexual dimorphism, ISO PMID:32937997
- Npy1r: IEP PMID:32057593
- Acads: susceptibility, ISO PMID:20554694
- Cdk20: ISO from CTD PMID:18438686
- Fdft1: IEP PMID:30618609
- Ncstn: IEP PMID:21345314
- St6gal1: severity, ISO PMID:17697868
- Gata4: ISO from CTD PMID:20585342
- Mir206 (microRNA 206): onset, IEP PMID:32135570
- Aldh2: ISO PMID:10780266; ISO from CTD PMID:16404797
- Shbg: ISO from CTD PMID:8590623
- Cnr1: sexual dimorphism, IEP PMID:27894930
- Chrna6: severity, ISO PMID:19698703
- Chrna3: ISO from CTD PMID:18414406
- St3gal2: IEP PMID:9113274
- Hcrt: IMP PMID:25241055
- Tlr6: ISO PMID:34415075
- Ngf: IEP PMID:15307153; ISO PMID:19100286; ISO PMID:25623403
- Gabbr2: susceptibility, ISO PMID:28118741
- Cartpt (CART prepropeptide): susceptibility, ISO PMID:20362026
- Ep300: IEP PMID:29991681
- Htr1b: onset, ISO PMID:30774345 | sexual dimorphism, ISO PMID:28923721
- Dlg4: ISO PMID:30016666
- Sell: ISO PMID:7573774

Shown not to apply (6):
- Oprm1 : no association, ISO PMID:26042510; ISO PMID:9399694
- Htr1b : no association, ISO PMID:11496363
- Pdyn : no association, ISO PMID:36099111; ISO PMID:37177778
- Dbh : no association, ISO PMID:16133787
- Crhbp : no association, ISO PMID:21039637
- Oprk1 : no association, ISO PMID:37177778

Disease: alcohol use disorder
A substance abuse that involves the recurring use of alcoholic beverages despite negative consequences.
Identifier: DOID:1574
Synonyms: alcohol abuse; chronic alcoholic intoxication; ethanol abuse
Parent terms: is a substance abuse; is a Alcohol-Related Disorders
